Disease: Joubert syndrome 16
Species: Homo sapiens
Database: GenCC gene-disease validity submissions
Identifier: MONDO:0013764

Genes (1):
- TMEM138 (transmembrane protein 138): moderate (autosomal recessive, Ambry Genetics); strong (autosomal recessive, Labcorp Genetics (formerly Invitae)) PMID:22282472 PMID:26489029; strong (autosomal recessive, PanelApp Australia) PMID:22282472 PMID:27434533; strong (autosomal recessive, G2P) PMID:22282472
